Organism: Mus musculus
Source: Enrichr library MGI Mammalian Phenotype 2017
Set type: genes associated with a phenotype

Genes (44):
- Cfc1 (cryptic, EGF-CFC family member 1)
- Pcnt (pericentrin (kendrin))
- Crebbp (CREB binding protein)
- Ep300 (E1A binding protein p300)
- Pkd2 (polycystin 2, transient receptor potential cation channel)
- Frem2 (Fras1 related extracellular matrix protein 2)
- Cntrl (centriolin)
- Srsf10 (serine and arginine-rich splicing factor 10)
- Mgrn1 (mahogunin, ring finger 1)
- Fgf15 (fibroblast growth factor 15)
- Adam19 (ADAM metallopeptidase domain 19)
- Baz1b (bromodomain adjacent to zinc finger domain, 1B)
- Nkx2-5 (NK2 homeobox 5)
- Nodal (nodal growth differentiation factor)
- Dand5 (DAN domain family member 5, BMP antagonist)
- Lefty1 (left right determination factor 1)
- Plagl1 (pleiomorphic adenoma gene-like 1)
- Nsd2 (nuclear receptor binding SET domain protein 2)
- Tbx5 (T-box 5)
- Nipbl (NIPBL cohesin loading factor)
- Prickle1 (prickle planar cell polarity protein 1)
- Zfpm2 (zinc finger protein, multitype 2)
- Ift88 (intraflagellar transport 88)
- Ackr3 (atypical chemokine receptor 3)
- Pitx2 (paired-like homeodomain transcription factor 2)
- Acvr2b (activin receptor IIB)
- Hey2 (hairy/enhancer-of-split related with YRPW motif 2)
- Flna (filamin, alpha)
- Pcsk5 (proprotein convertase subtilisin/kexin type 5)
- Sirt1 (sirtuin 1)
- Klf3 (Kruppel-like transcription factor 3 (basic))
- Drc1 (dynein regulatory complex subunit 1)
- Dhrs3 (dehydrogenase/reductase 3)
- Ptpn11 (protein tyrosine phosphatase, non-receptor type 11)
- Zic3 (zinc finger protein of the cerebellum 3)
- Ate1 (arginyltransferase 1)
- Sema3d (sema domain, immunoglobulin domain (Ig), short basic domain, secreted, (semaphorin) 3D)
- Fbln1 (fibulin 1)
- Gata4 (GATA binding protein 4)
- Kat6a (K(lysine) acetyltransferase 6A)
- Gdf1 (growth differentiation factor 1)
- Atp2a2 (ATPase, Ca++ transporting, cardiac muscle, slow twitch 2)
- Cited2 (Cbp/p300-interacting transactivator, with Glu/Asp-rich carboxy-terminal domain, 2)
- Pds5a (PDS5 cohesin associated factor A)

Set: MP:0010403 atrial septal defect
